Organism: Pseudomonas aeruginosa PAO1
Source: Gene Ontology annotations
Aspect: biological process
Evidence codes: IBA biological aspect of ancestor

Genes annotated directly (1):
- PA2794: involved in, IBA

GO term: ganglioside catabolic process
The chemical reactions and pathways resulting in the breakdown of ganglioside, a ceramide oligosaccharide carrying, in addition to other sugar residues, one or more sialic residues.
Identifier: GO:0006689
Synonyms: ganglioside breakdown; ganglioside catabolism; ganglioside degradation
Parent terms: is a ganglioside metabolic process; is a glycosphingolipid catabolic process; is a ceramide catabolic process
